Organism: Homo sapiens
Source: Harmonizome dataset PFOCR Pathway Figure Associations 2024
Set type: pathway
Association: protein-pathway associations extracted from figures in published literature
Measurement: association by literature curation

Genes (9):
- PGR (progesterone receptor)
- MAPK14 (mitogen-activated protein kinase 14)
- MAPK1 (mitogen-activated protein kinase 1)
- MAPK3 (mitogen-activated protein kinase 3)
- AREG (amphiregulin)
- GC (GC vitamin D binding protein)
- BTC (betacellulin)
- ALCAM (activated leukocyte cell adhesion molecule)
- EREG (epiregulin)

Gene set: PMC3045483__F1
Interactions occuring in the ovarian mural granulosa cells (GC) and cumulus cells (CC) after the administration of hCG for ovulation induction (Pathway Figure Optical Character Recognition, )
Study: PMC3045483
Link: https://pfocr.wikipathways.org/figures/PMC3045483__F1.html
